STR TAC3-PLPP4 GABA, allen brain
Homo sapiens, Human Reference Atlas ASCT+B tables

Located in: striatum
Organ: allen brain
References: https://doi.org/10.64898/2025.12.15.694529

Gene markers (3):
- GLP1R (glucagon like peptide 1 receptor)
- SLC22A3 (solute carrier family 22 member 3)
- SMOC1 (SPARC related modular calcium binding 1)
